Signature: Kidney_Struckmann04_13genes
Species: Homo sapiens
Database: GeneSigDB
Description: Table 1b Genes decreased in cRCC cell lines identified by cDNA array analysis
Tissue: Kidney
Study organism: Human
Platform: Clontech_Atlas_13K
Source paper: PMID 14996721, Table1b1

Genes (13):
- TIMP3 (TIMP metallopeptidase inhibitor 3)
- ITGA6 (integrin subunit alpha 6)
- FOXN3 (forkhead box N3)
- BSG (basigin (Ok blood group))
- BTG2 (BTG anti-proliferation factor 2)
- LITAF (lipopolysaccharide induced TNF factor)
- CTSD (cathepsin D)
- GAS6 (growth arrest specific 6)
- EGR1 (early growth response 1)
- CD9 (CD9 molecule)
- NR0B2 (nuclear receptor subfamily 0 group B member 2)
- FCGRT (Fc gamma receptor and transporter)
- CD74 (CD74 molecule)
